# acetyl-CoA C-acetyltransferase activity

Organism: Sus scrofa
Source: Gene Ontology annotations
Aspect: molecular function
Evidence codes: IBA biological aspect of ancestor; IEA electronic annotation

Catalysis of the reaction: 2 acetyl-CoA = CoA + acetoacetyl-CoA.

Genes annotated directly (6):
- ACAA1 (acetyl-CoA acyltransferase 1): enables, IEA
- ACAA2 (acetyl-CoA acyltransferase 2): enables, IEA
- ACAT1 (acetyl-CoA acetyltransferase 1): enables, IEA; IBA
- ACAT2 (acetyl-CoA acetyltransferase 2): enables, IEA; IBA
- HADHB (hydroxyacyl-CoA dehydrogenase trifunctional multienzyme complex subunit beta): enables, IEA; IBA
- P14610: enables, IEA

Identifier: GO:0003985
Parent terms: is a acetyl-CoA C-acyltransferase activity; is a C-acetyltransferase activity
